GO term: Golgi to lysosome transport
Species: Rattus norvegicus
Database: Gene Ontology annotations
Description: The directed movement of substances from the Golgi to lysosomes.
Identifier: GO:0090160
Parent terms: is a Golgi to vacuole transport; is a lysosomal transport; is a cytosolic transport
Aspect: biological process
Evidence codes: IBA biological aspect of ancestor; IEA electronic annotation; ISO sequence orthology; ISS sequence or structural similarity

Genes annotated directly (3):
- Ap4m1 (adaptor related protein complex 4 subunit mu 1): involved in, ISS; IBA; IEA; ISO
- Ccdc91 (coiled-coil domain containing 91): involved in, ISS; IBA; ISO
- Sort1 (sortilin 1): involved in, ISS; ISO

Genes annotated directly: involved in, ISO (6):
- Lamp1 (lysosome associated membrane protein 1)
- Laptm5 (lysosomal protein transmembrane 5)
- Cln3 (CLN3 lysosomal/endosomal transmembrane protein, battenin)
- Rbsn (rabenosyn, RAB effector)
- Gak (cyclin G associated kinase)
- Ehd3 (EH-domain containing 3)

Genes annotated directly: involved in, IEA; ISO (4):
Ap1g1, Igf2r, M6pr, Ankfy1
